Regulator (lncRNA or gene): E2F6 (E2F transcription factor 6)
Species: Homo sapiens
Database: LncTarD

Negatively regulated targets (2):
- CASC2 (cancer susceptibility 2): Gastric cancer, cell proliferation(+);cell invasion(+);apoptosis process(-);tumor growth(+); PMID 31301415
- LINC01436 (long independently transcribed non-coding RNA 1436): Non-small cell lung cancer, transcriptional regulation, prognosis(+);cell growth(+);cell migration(+);cell invasion(+); PMID 30614188
